ALG3 (Homo sapiens): relations recorded in curated interaction databases

ALG3 interacts with AFDN (HPRD) [PMID 10545207]; ALDH3B1 (IntAct/BioGRID) [PMID 26186194, 28514442, 33961781]; AP2A1 (HPRD) [PMID 16169070]; ARL13B (IntAct/BioGRID) [PMID 32296183]; ASB4 (HPRD) [PMID 17636018]; AVPR2 (BioGRID) [PMID 33961781]; BNIP3 (IntAct) [PMID 29547901]; C5AR1 (BioGRID) [PMID 33961781]; CCR6 (BioGRID) [PMID 33961781]; CD74 (IntAct) [PMID 29547901]; CD79A (IntAct/BioGRID) [PMID 32296183]; CD93 (BioGRID) [PMID 33961781]; CLDND1 (BioGRID) [PMID 26186194, 33961781]; CMTM5 (BioGRID) [PMID 33961781]; CREB3 (IntAct/BioGRID) [PMID 21516116, 25910212, 29547901, 31515488]; CRELD1 (BioGRID) [PMID 33961781]; CUL2 (HPRD) [PMID 17636018]; CUL3 (HPRD) [PMID 18303015]; CUL5 (HPRD) [PMID 17636018]; DBNL (BioGRID) [PMID 33961781]; ELOB (HPRD) [PMID 17636018]; ERGIC3 (BioGRID) [PMID 26186194]; FKBP8 (IntAct) [PMID 29547901]; GBP1 (IntAct) [PMID 29547901]; GCGR (BioGRID) [PMID 33961781].
ALG3 interacts with GFAP (IntAct/BioGRID) [PMID 26186194, 28514442, 33961781]; GPR21 (BioGRID) [PMID 33961781]; GPR52 (BioGRID) [PMID 26186194, 33961781]; HMOX2 (IntAct) [PMID 29547901]; HNF4A (BIND) [PMID 14988562]; HSCB (IntAct/BioGRID) [PMID 28380382]; HSPA8 (BioGRID) [PMID 32687490]; IFRD1 (HPRD) [PMID 16169070]; INF2 (IntAct) [PMID 29547901]; KLHL12 (HPRD) [PMID 18303015, 183031015]; KLHL14 (IntAct/BioGRID) [PMID 26186194, 28514442, 33961781]; LMNA (BioGRID) [PMID 24623722]; LPAR1 (BioGRID) [PMID 26186194, 33961781]; LRIF1 (HPRD) [PMID 16169070]; LRP1 (IntAct) [PMID 29547901]; MCM7 (IntAct) [PMID 23764002]; MT-CO3 (IntAct) [PMID 29547901]; NDRG2 (IntAct) [PMID 29547901]; NIPAL1 (BioGRID) [PMID 33961781]; OSBP (IntAct) [PMID 29547901]; OSBPL9 (IntAct) [PMID 29547901]; POMK (IntAct/BioGRID) [PMID 32707033]; PTN (HPRD) [PMID 16169070]; RALGDS (HPRD) [PMID 10545207]; RGL1 (HPRD) [PMID 10545207].
ALG3 interacts with RLF (HPRD) [PMID 10545207]; SEC16B (IntAct) [PMID 29547901]; SERP1 (IntAct/BioGRID) [PMID 32296183]; SIGMAR1 (BioGRID) [PMID 33961781]; SLC22A4 (BioGRID) [PMID 33961781]; SMAD2 (HPRD) [PMID 15761153]; SMAD3 (HPRD) [PMID 15761153]; SMTN (IntAct) [PMID 29547901]; SMURF1 (HPRD) [PMID 15761153]; SRPX (IntAct) [PMID 29547901]; SSMEM1 (IntAct/BioGRID) [PMID 32296183]; SYNGR1 (BioGRID) [PMID 33961781]; SYPL1 (IntAct) [PMID 29547901]; TCTN2 (IntAct/BioGRID) [PMID 26638075]; TCTN3 (IntAct/BioGRID) [PMID 26638075]; TGOLN2 (BioGRID) [PMID 35696571]; TMEM52B (IntAct/BioGRID) [PMID 32296183]; TNFRSF1A (BioGRID) [PMID 33961781]; TSGA10IP (IntAct/BioGRID) [PMID 26186194, 28514442, 33961781]; TSPAN15 (BioGRID) [PMID 33961781]; TSPAN31 (BioGRID) [PMID 33961781]; TTYH1 (BioGRID) [PMID 33961781]; VAPA (IntAct) [PMID 29547901]; VIPR2 (BioGRID) [PMID 33961781].